GO term: negative regulation of cardiac muscle myoblast proliferation
Species: Homo sapiens
Database: Gene Ontology annotations
Description: Any process that stops, prevents, or reduces the frequency, rate or extent of cardiac muscle myoblast proliferation.
Identifier: GO:0110023
Parent terms: is a regulation of cardiac muscle myoblast proliferation; is a negative regulation of myoblast proliferation
Regulates: negatively regulates cardiac muscle myoblast proliferation
Aspect: biological process
Evidence codes: IDA direct assay; IMP mutant phenotype

Genes annotated directly (3):
- MIR10A (microRNA 10a): involved in, IDA PMID:25068583
- MIR134 (microRNA 134): involved in, IMP PMID:26512644
- MIR204 (microRNA 204): involved in, IMP (acts on population of fetal cardiomyocyte) PMID:22982025
